Organism: Canis lupus familiaris
Source: Gene Ontology annotations
Aspect: biological process
Evidence codes: IEA electronic annotation

Genes annotated directly (1):
- PCID2 (PCI domain containing 2): involved in, IEA

Further genes annotated to more specific terms (1):
NOTCH1

GO term: negative regulation of lymphoid progenitor cell differentiation
Any process that stops, prevents or reduces the frequency, rate or extent of lymphoid progenitor cell differentiation.
Identifier: GO:1905457
Synonyms: down regulation of lymphoid progenitor cell differentiation; down-regulation of lymphoid progenitor cell differentiation; downregulation of lymphoid progenitor cell differentiation
Parent terms: is a negative regulation of hematopoietic progenitor cell differentiation; is a regulation of lymphoid progenitor cell differentiation
Regulates: negatively regulates lymphoid progenitor cell differentiation
Child terms with annotated genes: negative regulation of pro-B cell differentiation (1)
